Organism: Homo sapiens
Source: miEAA, miRBase Seed family mature

microRNAs (1):
- hsa-miR-877-3p

microRNA set: CCUCUUC
